# Childhood Pineoblastoma

Organism: Homo sapiens
Source: Harmonizome dataset DisGeNET Gene-Disease Associations
Set type: disease
Association: gene-disease associations curated from genetic association studies
Measurement: genetic association by data aggregation from genome-wide association and other genetic association studies

Genes (12):
- ASMT (acetylserotonin O-methyltransferase)
- CD99 (CD99 molecule (Xg blood group))
- CRB3 (crumbs cell polarity complex component 3)
- CRX (cone-rod homeobox)
- DICER1 (dicer 1, ribonuclease III)
- DROSHA (drosha ribonuclease III)
- MYC (MYC proto-oncogene, bHLH transcription factor)
- MYCN (MYCN proto-oncogene, bHLH transcription factor)
- PDE4DIP (phosphodiesterase 4D interacting protein)
- RB1 (RB transcriptional corepressor 1)
- SMARCB1 (SWI/SNF related BAF chromatin remodeling complex subunit B1)
- TPH1 (tryptophan hydroxylase 1)

Link: https://www.disgenet.org/browser/0/1/0/C3887520
